ZNF18 (zinc finger protein 18)
Homo sapiens, ChEA3, GTEx co-expression library

Content: the 300 genes whose expression follows the factor's most closely across GTEx samples

Co-expressed genes (300):
ZNF746, FRAT1, XPO6, MTX1, FRAT2, NME8, CWF19L1, TOP3A, GLT1D1, ICAM3, RASGRP4, CPPED1, QTGAL, C3orf62, FGD3, CYB5R4, SELPLG, NCF2, TREML2, LILRA2, DOK3, REM2, C3orf86P, BIN2, C16orf54,
TNFRSF10C, MYO1F, ZDHHC18, ARL11, NAIF1, LPAR2, C19orf38, ST20, GPSM3, LINC00528, C5AR2, EFCAB8, SIRPB1, MAK, NCF4, SLC9A8, TACC3, PEAK3, LINC01270, WAS, LILRB3, SIRPB2, S1PR4, DUS2, GRK6,
FPR1, DPEP2, MSRB1, SPI1, CKLF, NT5DC4, MXD3, CSF2RA, AP5B1, CFP, VIM-AS1, CLEC4A, SHKBP1, PELATON, AQP9, CXCR1, PIK3CG, GMIP, IGSF6, RHOG, APBB1IP, CSF3R, B9D2, PSTPIP1, GPR141,
NFE2, SPATA1, ARHGDIB, NLRP12, DHX34, RGS19, NCF1B, HCK, PFKFB4, VSIR, TSEN34, CEACAM4, SLC22A4, HCG27, EVI2B, COP1, APOBEC3A, CDA, MEFV, FUT7, RARA-AS1, NFAM1, NCF1C, NFE4, TIPE2,
SIGLEC5, LINC00937, VAV1, LRRC25, SOWAHD, ZBTB48, PPCDC, APOBR, ADAM8, ADGRE3, NCF4-AS1, ADGRE2, SWSAP1, AGTRAP, IFITM2, CTDP1, CYTH4, GAPT, PPP4C, ARHGAP9, LILRA1, HBB, IGFLR1, ATG7, CEACAM3,
TYROBP, RNF149, TLR1, H2BC4, CHIC2, DEF6, SMAP2, TPK1, IL18RAP, TREML3P, FCGR2A, CXCR2, SNX20, MYD88, PYGL, IL17RA, PYCARD, S100Z, RIN3, SIGLEC7, PIK3CD-AS1, NCF1, STK16, JAML, RGL4,
CLEC4E, TBXAS1, USP15, ADGRG3, SLC12A9, RIPOR2, FGR, CD300LF, FPR2, PIRAT1, NLRC4, LILRA6, CIDEB, P2RY13, XKR8, GPANK1, ARHGAP25, TLR6, SIGLEC9, CSNK1A1L, C14orf93, GCC1, PTAFR, TLR8, OSCAR,
DNTTIP1, SRPK1, SELL, PILRA, CEACAM21, ARID3A, SENCR, HRH2, LINC01271, HBA2, H3-3A, LINC00593, CARD8-AS1, ZNF200, BLOC1S3, ARRB2, TAF12, HSPBAP1, FFAR2, GMFG, VNN3P, ABTB1, FAM157A, LST1, CD53,
RAC2, LAT2, PRAM1, NRBF2, DUSP18, IL10RB, HCLS1, MSL3, FCGR1BP, CST7, BST1, DHRS13, FBXL20, LINC02285, TRMO, NAIP, PLXNC1, MPPE1, SLC31A2, C1orf162, CACNA2D4, ALOX5AP, STXBP2, TNFSF8, ARHGAP30,
SIGLEC14, FCER1G, YIPF1, LINC01410, ALPL, CIRSR, ABHD16B, CNEP1R1, SCNM1, LINC01506, PLBD1, LAPTM5, BIN3, FADD, TREM1, KCNE1, TZMP1, USB1, HLA-C, TTI2, EFHD2, RPS6KA1, FAM53C, TASL, SECTM1,
B3GALT4, CYBC1, ZNF438, KIAA0825, PPM1M, LIMD2, AOAH-IT1, AOAH, COTL1, GP9, RGS18, TLR9, CRLF3, NCR1, LCP1, THEMIS2, CORO1A, LINC00243, HPSE, NHSL2, MIIP, ZNF101, ZNF341, MNDA, PTCRA,
SUPT4H1, LSP1, ZNF586, PADI4, LINC02288, ARMH1, LILRA5, MOB3A, TLR5, CATIP-AS1, ZNF467, EXOSC4, ZNF230, NMI, TMEM71, ALOX5, CLP1, MIR646HG, LINC00862, NSUN5, ARHGAP15, ARMH2, ITGB2, NINJ2, ITGAM
